Organism: Homo sapiens
Source: miEAA, miRPathDB GO Cellular component mature

microRNAs (10):
hsa-miR-4418 hsa-miR-155-5p hsa-miR-133b hsa-miR-1-3p hsa-miR-30a-5p hsa-miR-324-3p hsa-miR-146a-5p hsa-miR-449b-3p hsa-miR-451a hsa-miR-133a-3p

microRNA set: secretory vesicle
